# RNA polymerase II CTD heptapeptide repeat kinase activity

Organism: Caenorhabditis elegans
Source: Gene Ontology annotations
Aspect: molecular function
Evidence codes: EXP inferred from experiment; IBA biological aspect of ancestor; IEA electronic annotation; ISS sequence or structural similarity; NAS non-traceable author statement

Catalysis of the reaction: ATP + RNA polymerase II large subunit CTD heptapeptide repeat (consensus YSPTSPS) = ADP + H+ + phosphorylated RNA polymerase II.

Genes annotated directly (5):
- cdk-12 (Cyclin-dependent kinase 12): enables, EXP PMID:23903194; IEA; IBA
- cdk-8 (Cyclin-dependent kinase 8): enables, IEA
- cdk-7 (Cyclin-dependent kinase 7): enables, IEA; IBA; ISS PMID:11960010
- cdk-1 (Cyclin-dependent kinase 1): enables, IEA
- cdk-9 (putative cyclin-dependent kinase 9): enables, IEA; IBA

Complexes and other annotated entities (1):
- Cyclin K-CDK12 complex: enables, NAS PMID:23903194

Identifier: GO:0008353
Synonyms: RNA polymerase II carboxy-terminal domain kinase activity
Parent terms: is a protein serine/threonine kinase activity; is a RNA polymerase II CTD heptapeptide repeat modifying activity
